Organism: Mus musculus
Source: miEAA, GO Annotations indirect mature

microRNAs (30):
- mmu-miR-146a-3p
- mmu-miR-466d-5p
- mmu-let-7b-5p
- mmu-miR-370-3p
- mmu-miR-1199-5p
- mmu-miR-200c-3p
- mmu-miR-181a-5p
- mmu-miR-466l-5p
- mmu-miR-155-5p
- mmu-miR-297a-5p
- mmu-miR-466k
- mmu-miR-34c-5p
- mmu-miR-1927
- mmu-miR-146a-5p
- mmu-miR-3095-3p
- mmu-miR-3069-3p
- mmu-miR-15a-5p
- mmu-miR-21a-5p
- mmu-miR-380-3p
- mmu-miR-425-5p
- mmu-miR-378a-3p
- mmu-miR-34a-3p
- mmu-miR-466i-5p
- mmu-miR-758-3p
- mmu-miR-34a-5p
- mmu-miR-139-5p
- mmu-miR-146b-5p
- mmu-miR-26a-5p
- mmu-miR-9-5p
- mmu-miR-340-5p

microRNA set: heart trabecula morphogenesis (GO:0061384)
